# regulation of relaxation of cardiac muscle

Organism: Sus scrofa
Source: Gene Ontology annotations
Aspect: biological process
Evidence codes: IBA biological aspect of ancestor; IEA electronic annotation

Any process that modulates the frequency, rate or extent of relaxation of cardiac muscle.

Genes annotated directly (2):
- CAMK2G (calcium/calmodulin dependent protein kinase II gamma): involved in, IEA
- AKAP6 (A-kinase anchoring protein 6): involved in, IBA

Further genes annotated to more specific terms (1):
- HRC (histidine rich calcium binding protein)

Identifier: GO:1901897
Parent terms: is a regulation of relaxation of muscle
Regulates: regulates relaxation of cardiac muscle
Child terms with annotated genes: positive regulation of relaxation of cardiac muscle (1)
